# Hypnic headache

Organism: Homo sapiens
Source: Enrichr library Rare Diseases GeneRIF ARCHS4 Predictions
Set type: genes associated with a disease
Resource: https://www.ncbi.nlm.nih.gov/gene/about-generif

Genes (200):
CYP27A1, TOM1L2, SLC17A7, CPLX2, ITPK1, C2, RASSF4, APOC4-APOC2, LILRB4, SLC22A1, ZC3H12A, ZFYVE28, TMEM176A, ABAT, SEC16B, ATP2B2, OTC, C8A, AMPD3, LMTK1, SERPINC1, NGEF, EHD1, CHRD, CAMTA2,
RGL1, SLC6A1, TNS2, CEBPB, ALDH4A1, PHYHIP, MAP1LC3A, DNM1, C1QC, TPCN1, AGXT, C6, RP5-966M1.6, CTSZ, KIF5A, PPP2R2C, LILRB5, SRC, RNF19B, ATP6V0A1, DPYS, SLC66A2, DENND5A, SOCS3, SLC6A17,
RUSC2, EPB41L3, SDS, ARHGEF11, WBP2, HPR, RUNDC3A, CAMK2A, MTURN, TOLLIP, FCGRT, SLCO2B1, LAMP1, SOD2, ARG1, FNIP2, SPSB1, TMBIM1, DOCK4, DAGLA, NUCB1, CAMKK2, GRINA, CYP2C8, CLIP2,
PSD, SPTBN4, MAT1A, ASPNAT, GABBR1, ACSL1, DLG4, LRP1, GNAO1, PLEKHM2, ADH1A, ABR, SYN1, THRA, DNAJC6, H6PD, C8B, TP53INP2, NCS1, STX1B, KCNJ9, EPB41L1, ZSWIM8, SIK3, ADH1B,
TPPP, SLC2A2, PDE4DIP, APOA5, NDRG2, ABCA2, IQSEC1, ADORA2A, SYN2, PHLDB1, MMP19, MAOB, ICAM1, B3GAT1, C1S, TOM1, STXBP1, VAMP2, ARHGEF10L, C1orf115, CYP2C9, CPB2, BSN, NDRG4, PFKFB3,
TNIP1, KCNA2, ITIH1, SLC22A17, CD68, MRAS, GAA, TMEM127, GABARAPL1, CLSTN3, MGLL, OPTN, ARHGAP31, PNMA8B, DNAJB2, FAIM2, IDS, CYP4A11, ARL8A, SYP, IRAK2, MAP1A, TMT1A, SLC15A3, SELENOP,
BCL2L2, AK5, LGI3, SEPTIN4, HSD17B6, KLF9, SV2B, PLG, CADM3, SLC38A3, RPH3A, SNAP91, C4A, PKD1, MCF2L, BCL3, UGT2B7, PIP5K1C, NCDN, HIVEP2, SIGLEC1, SPHK1, PSAP, GPR84, TEF,
SIRPA, ALDH2, ACSM5, KIAA0513, LYNX1, CYP2E1, CTIF, SNAP25, SLC12A5, DLGAP1, HPCAL4, NPTN, SLC25A18, SCN1B, NINJ1, CAMK2B, ORM2, RALGDS, ITIH4, PACSIN1, PAH, GRIN1, SLC43A2, AFM, GAS7
